Organism: Canis lupus familiaris
Source: Gene Ontology annotations
Aspect: biological process
Evidence codes: IEA electronic annotation

Genes annotated directly (1):
- PLPP6 (phospholipid phosphatase 6): involved in, IEA

GO term: farnesyl diphosphate catabolic process
The chemical reactions and pathways resulting in the breakdown of farnesyl diphosphate.
Identifier: GO:0045339
Synonyms: farnesyl diphosphate breakdown; farnesyl diphosphate catabolism; farnesyl diphosphate degradation
Parent terms: is a phospholipid catabolic process; is a terpenoid catabolic process; is a farnesyl diphosphate metabolic process
